HSD11B1L
Homo sapiens, miEAA, NPInter mature

microRNAs (4):
- hsa-miR-339-3p
- hsa-miR-1226-3p
- hsa-miR-4268
- hsa-miR-1260b
